Organism: Homo sapiens
Source: SMPDB, Enrichment Map gene sets

Genes (8):
GNB1, GNAQ, GNG2, ITPR1, PLCB1, HRH1, NFKB1, PRKCB

Pathway: Chlorcyclizine H1-Antihistamine Action
Identifier: SMP0058931
